Factor: NR2F1 (nuclear receptor subfamily 2 group F member 1) (part 3 of 4)
Species: Homo sapiens
Database: GTRD 20.06
Method: at least one ChIP-seq meta-cluster of the factor in the promoter, -1000 to +100 bp from the transcription start site

Bound genes, continued:
ATP13A4, CARD19, AP006621.1, ATF5, ISY1-RAB43, PLEKHM1P1, ENSG00000228002, ENSG00000279488, NDUFV1, EZR-AS1, MIATNB, ZNF572, GUSBP11, LINC02482, RBM19, H2BC17, TM2D1, TNFSF4, PPIP5K2, IKBKG, CARD8, Z97205.2, SH3GLB1, FSAF1, TASL,
AC133552.5, ADSS1, ZNF69, TMEM120A, WDR38, RN7SL708P, NPW, PEF1, PBX1-AS1, PXN, LINC02547, LZIC, ZNF689, HNRNPM, KDM3A, LDHA, LONRF1, RNFT2, ENSG00000226005, ENSG00000251535, ENSG00000280020, KYNU, UPF1, ZNF318, APOL3,
PCDHAC1, LINC01738, GTF2IRD2P1, AP2A1, RBPJ, LINC01819, EGR1, AC087885.1, COX7CP3, SH3BP4, REPS1, SFXN3, SELENOH, DKK2, ENSG00000253535, EIF3M, EFCAB13, HSF2BP, EMC3, COL9A1, AL358472.3, LMO7, MIR3616, ENSG00000256566, AHCY,
ABCA3, C1orf159, COL11A2, ASIC1, COL27A1, YPEL3-DT, LOC105375070, FMC1-LUC7L2, RBPMS-AS1, CEP170B, LRRK1, MAPK8, ASCC2, SNORD55, ZFP62, FUCA2, ZNF786, CCDC88A, RN7SL45P, ZCRB1, SAMD4A, LRPAP1, UBC, LOC102724023, RBP4,
PJA2, Z82173.1, CFAP74, FUOM, ZHX1-C8orf76, ENSG00000214439, ADORA2A, SH3YL1, PTPA, MIR4650-1, AC123912.2, TLR5, ETHE1, ABHD2, LINC01569, MIR6771, SLC20A1, CYP11A1, TRAM2-AS1, ENSG00000232375, ARHGAP33, ZNF19, FKBP8, LGR5, PTCH1,
CENPM, NPC1L1, EXTL3-AS1, FAM86C2P, ENSG00000225511, MIR5707, ARHGAP45, ENSG00000237947, PRSS36, ZNF675, RANBP17, FLAD1, POP5, ACOT8, ENSG00000259699, SLC38A4-AS1, INVS, ENSG00000234233, NAP1L4, JMJD4, PMEPA1, MIB1, RHBDD3, TMEM255A, FOXN3-AS1,
PFKM, CFAP184-OT1, PLEKHN1, ENSG00000242797, ZBED1, PPP2R5E, ELAVL1, POGLUT2, ARHGEF3, KMT5B, RNF139, SHB, SLC14A1, NUCLEOLIN, RARS2, AP000474.1, SEL1L, IGF2BP1, ENSG00000234282, NOL4L, AC116021.1, TMEM248, AL034548.1, ULBP1, SEC31A,
IDH3A, PRKCSH, ENSG00000205534, KLF16, ZNF782, U47924.2, KLF4, TOGARAM1, LAMTOR5, AGBL5-AS1, FASTKD3, ENSG00000245750, EXO1, TBC1D24, AC139149.1, AC007375.3, PDLIM1, DCPH1, ENPP3, CDC14A, CASZ1, LRRC36, UBE2D2, RNU6-1233P, SPMIP8,
AIDA, ENSG00000272556, RPS28, CABLES2, SHH, PLCG1, AP000424.2, UTS2B, CHCHD2, ENSG00000261423, LOC124903567, CTXN3, BICD2, ARID4A, LSM2, RAE1, CTF1, THSD4, ENSG00000279005, TBP, ENSG00000179277, LASP1, ENSG00000253564, ENSG00000279289, PAXBP1,
ENSG00000229931, ASTILCS, SKA1, AL357033.3, AC009407.1, INPP5A, RASGRP2, ENSG00000249673, ZNF527, LRRTM4-AS1, CHRNB4, AL136301.1, PDPR2P, PTP4A2, TNPO3, ZNF785, MIR4487, LEKR1, MYBL1, TWF2-DT, TTC38, DET1, ZNF619, SNORD3J, TP53BP1,
ZNF529, PFKFB4, IL1R1, ZFTA, ISY1, GABBR2, SACK1E, MYO5C, HM13, RNPEPL1, LOC124904242, LAMA1, CIRSR, PYGB, POR, ENSG00000244142, AL592402.1, LPAR1, RPL36A-HNRNPH2, AC000035.1, NADSYN1, ZSWIM8, MAD2L1, ELOA2, AL683813.1,
SOX9-AS1, HYOU1, EXOSC3, HSPG2, SRP68P2, AC072062.1, ZFPM1, RN7SL623P, SMURF1, RNASEK, CXCL2, MELTF-AS1, ASS1, C10orf90, LSM4, COXFA4, TSC22D2, FNBP1, ENSG00000223935, CD320, PTMA, FBXO38, TTC7B, MSC, LINC01044,
ENSG00000268750, L2HGDH, NDUFB5, RAB37, AC011466.3, RRN3P1, FNIP1, SH2B1, APOL6, NID2, ENSG00000215067, KIAA0586, ENSG00000250362, ZNF888, RNU6-317P, SPR, SYNPO, AP001267.4, GLMP, GPALPP1, IFNGR1, MPPE1, SLC44A1, SNORA63, GALT,
NDUFAF3, GSN, CRLF3, SUSD1, RPP38, CFP, SMIM12, ADSL, LL0XNC01-250H12.3, SMC6, CENPH, ENSG00000240524, SEMA5B, TBL1X, RNF113A, TUBA4B, MZB1, LYZL6, VAMP3, CORO7-PAM16, ENSG00000249249, IL4I1, AC118658.1, DENND2D, LLPH,
SCARNA17, AL356108.1, ENSG00000279533, DYNC1LI2-DT, DENND4A, FBXL5, SPINT1, GBE1, SDHAP2, RARB, HIPK3, RNY4P10, PRRG4, CSNK1G2, ENTPD4, PTGR1, C21orf58, RNU6-470P, DCXR-DT, NAA30, SDHC, ENSG00000283142, VSIG10, NR2F1, MORC2,
ENSG00000228459, TXNL1, CACNA2D3, NELFE, FBXO44, CAMK1D, VDAC3, COXFA4L2, ZNF37A, ST3GAL1, PLEKHA5, SPRYD7, ENSG00000231154, ABCD1, ATP6AP2, ENSG00000182057, RMP24, ANKRD23, GFUS, STRADB, LINC02615, ENSG00000237799, CHMP7, MACROH2A1, ELP2,
RPL36P8, CST5, ENSG00000151067, MSRB2, STEEP1, RPL3L, ENSG00000267144, FBN3, RYR1, C6orf89, LRP3, AC025271.3, ARHGEF2-AS1, CHI3L2, ANKRD11-AS3, NRARP, SNRK, ADHFE1, DOK4, FLII, ARSA, IQCN, C10orf55, SLC39A13, CERS2,
SMG7-AS1, LOC730668, DDX11L2, HYI-AS1, PSG8, SPACA9, BBS4, FBXL16, CAPZB, TPT1, PHPT1, PHTF2, RBM14-RBM4, TMEM63B, XRCC6, KIF21B, SPATS2, PDZRN3-AS1, LINC01972, LIMCH1, LY6G5C, NF2, SGIP1, ZNRF3-AS1, ENSG00000283263,
PELI1, POP4, INPP5D, ENSG00000267432, AL603840.1, RTN4, SPOCD1, SLC35E1, AC021016.3, AL121987.1, AL033379.1, NUCB1-AS1, CASK, SIAH2, AHCYL1, LOC124903629, ACTR6, NME9, ENSG00000275666, CTXN2, LOC107986400, LRRC74B, ALDH1A2, NOL3, OGT,
EHD1, GALNT2, SLK, HGD, TCF7, RHOBTB3, THAP9-AS1, LRRC45, HPS4, ARL6IP1, GTSF1, AL021920.1, AP005202.1, DERA, ATP13A2, ENSG00000236021, AC002310.2, JUND, LHFPL7, CNST, NSMAF, SEPTIN7P2, PNMT, ENSG00000242136, MATN2,
CLEC4M, RNU2-6P, ENSG00000240131, H4C2, LOC124902076, AL138762.1, AL096814.1, ITSN1, WDR25, AZI2, SNAPC2, MIR4692, TRPC3, ENSG00000261348, IGF1R, RNU6-599P, ACSL6, LINC01353, MIR4462, ARPC3, MAFK, EPC1-AS1, MIR4435-2, KLHL5, EIF4G3,
C6orf120, TNFRSF13B, SNORA64, LOC124900399, PKN3, RHOQ, MRPL15, PLEKHG6, EMC8, NLRP14, ZNF669, SEMA7A, DNAJB2, MPST, BLOC1S1, SP2, MIR7856, ENSG00000182912, LINC02982, ENSG00000224220, SLC16A1, ENSG00000275395, TRAPPC3, ENSG00000266955, TRAPPC13,
SNORD12C, MTA2, IRF2BP2, GCKR, HNRNPF, CDHR4, KDM4C, RGMB, RNF14, ENSG00000268858, AGL, ENSG00000263551, IPO9, ENSG00000235685, MYRFL, AL158817.1, SNX32, METRN, ENSG00000233396, EML2-AS1, MIR7843, ACOX3, GTF2H4, HERPUD1, IL32,
DUSP9, ROPN1L, ENSG00000249112, TMEM72, ENSG00000273860, S1PR5, LINC00620, RNU6-775P, CHRNB2, GTF2H1, UBQLN4, TYROBP, FHL3, LOC124900311, CSNK1E, YJU2, RYR2, SMIM20, MAPKAPK5-AS1, AL356414.1, GOLGA3, CDC42EP3, TRNP1, ADGRD1, INPP4B,
FZD2, ZNF787, ZC3H11A, ENSG00000238132, AL139412.1, CLCN7, ENSG00000250600, ENSG00000231196, TSR3, LRRC37B, RNF150, MED8, PRPF4, SNORD59A, RN7SL736P, CFAP210, MIR1180, BAIAP2-DT, DLST, MYOM3, ATP5ME, LNX1, FADS2, TUBG1, PFDN4,
KATNBL1, TRPV2, TRAJ52, ZNF25, HMGB3P29, PPP1R15B, AC018761.1, CRYZL2P-SEC16B, ENSG00000267530, TJP3, PPP1CB, TMPPE, USP4, AC008761.2, CCDC69, C11orf68, ENSG00000266561, ENSG00000235280, AC025766.1, ENSG00000228327, ARHGEF19, TAF6, SLC38A10, FBLN2, MSMO1,
AC069257.1, ENSG00000272994, RBL1, MSL2, GDF5, SEC24B, PWWP2B, CDCA7L, KCNIP4, ZNF337-AS1, AC068790.3, AIMP1, HRC, STARD3NL, ENSG00000280852, LOC105371773, FKBP2, RGS5, PA2G4, NET1, THAP10, ZNRF2, S100A2, MLLT10, CNOT9,
ACAP3, HPS3, ASB7, ELOVL6, PTPN2, MIR4767, POM121C, ARHGAP11A, ZNF540, CYP26A1, CS, MIA2, MMRN1, MIR4521, PTBP1, MIR3124, ZSCAN2, COLGALT1, ZNF574, ENSG00000238344, GPX4, XRCC5, LAMP1, EPOR, AF106564.1,
LRATD2, ARHGAP17, FBLIM1, LINC01366, MGST2, NAA15, WAPL, GNPAT, ENSG00000246100, HM13-AS1, THEMIS2, RHCE, PC, CPNE7, MICAL1, ENSG00000203307, ZP1, GLIS2-AS1, SIK3, ENSG00000279692, YY1AP1, SLC39A8, NQO2-AS1, ENSG00000280040, NAPB,
LINC01447, PRKG1-AS1, ENSG00000233529, CES1, LOC124904917, POLM, SORBS3, ENSG00000176752, RPS15A, GADD45G, NECTIN1, ENSG00000271888, TIMM8B, GREB1, RNVU1-27, ARHGAP44, DDI2, SIGIRR, GPCPD1, ENSG00000237844, LINS1, ENSG00000274760, GYPE, MRAP2, ST6GALNAC4,
LRTM2, KDSR-DT, ARID5A, SPRING1, RNU7-51P, C19orf48P, FRAT1, REV1, HOXB-AS1, AC073896.4, ABHD13, PARP3, PRDX6, SIRPG-AS1, ENSG00000250938, RNF180, SIPA1, RACGAP1, EPB41, LIM2, GALK1, ENSG00000187172, RUBCNL, ACOXL-AS1, PPP1R37,
ARMC2, TMEM232, LINC01748, AL355310.3, COMMD2, ENSG00000269303, AC022201.2, ELF1, MIR3193, PHF2, MGC16275, RAB30, NAV1, ADCK5, GGCT, SNRPF, ENSG00000267583, ASAP1, FSTL4, AC068580.1, ADAMTS17, ELL3, CTBP1, ENSG00000237298, RELT,
SYT9-AS1, AC098934.4, UBL7-DT, AL360268.2, KAZALD1, ARHGAP30, GNRHR2, CFLAR-AS1, DCTN5, AL109976.1, ENSG00000257199, ALKBH3-AS1, LOC124900228, NRAD1, CDH13-AS2, THOP1, TPRN, SH3BGR, ATP6V0A1, AC005154.4, CPVL, JPT1, LINC02851, SPIRE1, ENSG00000250602,
FECH, TXNDC11, MAPK13, RCL1, RNU6-707P, SLC25A34, ENSG00000279431, NAGPA-AS1, ABCG8, MOK, RNF216P1, UBR2, TAS2R41, MGRN1, CARNMT1, C10orf143, TEX22, ENSG00000231170, ZNF670, SBK1, RN7SL328P, ENSG00000260735, SSBP1, CNOT8, BBOF1,
SNAP23, SNX19, GFM2, CUTALP, PHKB, NOVA1, ENHO, F10, REEP4, ENSG00000272933, TECPR2, ZNF503, EIF2B5, ENSG00000234535, TF, RNF217, AGER, ZCCHC4, NAA25, DLAT, ANO9, NEUROG3, ZNF510, AQP3, AQP7,
LIN54, ANKRD20A5P, SNORD49A, ZNF230-DT, AP001160.3, ENSG00000227953, LINC01607, ENSG00000247844, SLC35D1, ENSG00000283549, MYL12B, TMUB1, SNRPFP4, ATL2, NEURL2, ANKHD1-DT, ZNF165, TEN1, RNU6-661P, ARSK, TTLL1, MIR4470, HMGA1, SETD3, KLHL18,
ZNF394, NAPRT, EOLA1-DT, SLC44A3, FRMD1, LEF1, SMIM14, PDIA6, ZNF781, AC100791.1, IST1, HPD, ZNF28, AC023300.1, ENSG00000283577, CIP2A, UICLM, AK4, ZNF691-DT, FBXO7, ENSG00000230294, ICMT, BASP1, ENSG00000226242, EPRS1,
FAM47E-STBD1, CFAP46, ZBTB10, ABHD17A, MIR3202-1, AC243547.2, MCL1, WAC, YRDCP1, SHOX2, DISP3, CPE, ISCA1, HNRNPDL, INTS4, PAOX, LAPTM5, MEPCE, IL27RA, RBM47, ENSG00000258620, ARIH2OS, PDE11A, MIR451B, COASY,
MROH7, HEPACAM2, TWF2, AC023509.3, AC011997.1, IVD, KLF6, WDR74, MYLK3, DENND6B, RHEB, ORC6, TMEM25, RASAL1, AASS, RBPJL, IRGQ, MSTO1, ENSG00000267740, WEE1, ENSG00000258633, SPPL2A, SPEN-AS1, GCDH, CHD9,
CTSE, AC113133.1, PHF8, GP1BB, AL161638.1, DUBR, RPS2P50, CLK1, MICOS10, AC079313.2, SF3B1, MIR762HG, WDR26, DGKG, RPS2P36, DCK, SH2B2, RBM14, FOXA1, CMC2, EDF1, ENSG00000248050, AC012358.3, AC010976.1, TSHZ1,
ARMH1, KCTD2, ENSG00000258539, MAP3K1, TRAPPC8, ENSG00000228288, SCARF1, PIK3R2, EEF1AKMT2, SRSF10, SLC25A1, FAM86B3P, KANK1, DLGAP4, ENSG00000239969, CSGALNACT1, ENSG00000279262, RDH10-AS1, AC022784.6, SMIM2-AS1, RNU6-993P, MIR6775, MCAM, FOXO1, CUL2,
MAPK9, LIN9, APBB2, RTKN, AVPI1, LOXL3, PRAP1, MAB21L3, NARF-AS2, ZNF518A, RAMP2, SESN2, ENSG00000255236, VPS35L, MYO3B, ENSG00000227236, GK5, LINC00928, BTNL8, MRPS28, GPR3, NGEF, GM2A, TMPRSS9, SIL1,
ENSG00000232756, TCF20, ZNF391, TFEB, ENSG00000237118, CDK2AP1, AC118755.2, ENSG00000269476, PGF, ESCO1, H3C12, TNNI2, XXYLT1-AS2, VAMP4, AP5Z1, NTMT1, ENSG00000264176, ENSG00000218617, ENSG00000259115, FRS3, LPCAT1, SOCS7, HMGCS1, ENPP7, SH3PXD2A,
CNOT2, PPT2, TARDBP, CILK1, DYNLT2B, IMP4, PCTP, ENSG00000243044, RNU2-17P, GSTP1, RABL2B, SHARPIN, RAD51AP1, AC010319.3, ADAM23, TUBGCP6, CUL4A, AC084864.1, XDH, KIDINS220, ITIH4, CASC3, GHR, TARS3, SUSD3,
TEAD3, GCK, AP005273.1, SRPK2, APOE, CDC25C, SPATS1, HSPA5, FAM161B, MSH3, DEPDC5, ATG4A, SCLY, RPL34-DT, PRG3, TTC39A, SYMPK, AC073842.1, CNGA1, EPCIP-AS1, RFTN1, ZNF25-DT, PYGM, TRIM41, AC008667.4,
ENSG00000243832, AL121796.1, IRF2BPL, ENSG00000242660, SLC25A28, CUX1, MSI1, RUFY2, ENSG00000142539, REXO4, CCDC187, ENSG00000277349, AL365356.3, PTPN11, FOXP2, RPSA, UNC13D, PPP2R1B, SUSD4, PUS3, HTR7, UBE2I-AS1, PRKCZ, ZNF321P, RPL31P24,
REL, F8, CCDC51, TUBGCP3, GASK1B, GPRC5A, LRRC49, CD274, HS3ST3B1, DRC8, SLC41A3, RBM7, RPL29, ENSG00000272800, AC100830.2, VSNL1, ENSG00000259424, ENSG00000259923, CCDC62, POFUT1, CLIC1, HBP1, DCAF5, MINCR, AC002470.1,
IFI16, LINC00838, MPHOSPH10, AP006287.2, AC005197.1, HLCS, AC026691.1, ENSG00000223804, PHIP, TMEM117, MTCL2, LINC02166, RILPL1, ENSG00000271616, UPRT, ZNF473, KBTBD7, FXR1, MGAT4B, TUBA1A, CCDC102A, DENND4B, RUNX3, TRAPPC9, PRRT1B,
RFFL, MTRR, AC099508.1, ARHGAP1, AL158152.2, LRP6, LINC00347, LINC00487, AL121944.1, MASP2, SHPK, RNVU1-2A, ENSG00000174840, MTF2, DAAM1, WDR89, SERF2, TRPC1, HDAC2, HIP1, CEP131, SOCS4, SEPTIN1, AC011455.1, LINC03064,
LINC02052, KDM4B, AC096920.1, LZTFL1, ENSG00000259171, ENSG00000239985, AL355472.2, RYR3, DENND2B, AC010913.1, EFL1, LYSMD2, CHST2, STING1, BCL10, EIF2AK3-DT, CREB3L4, XBP1, AC099552.3, CCNG1, HSD17B12, RNA5SP85, PCGEM1, MTHFD2, FAM120B,
P4HTM, ENSG00000267059, CCL26, ENSG00000279691, C2CD4D, MRFAP1L2, GNG7, VAMP2, LINC01010, KCNS3, SLC45A4, ZSCAN16-AS1, ITGA7, RECQL, NOC4L, AP001363.2, LIG1, ENSG00000213888, CA13, PHLDA1, TMEM64, MTRFR, NCLN, YAF2, SLC2A4,
SEMA3G, BTK, KASH5, OLA1, STYXL1, AC008581.1, POU2F1, CFLAR, CACNA2D4, PGPEP1, PPP1R10, AC092747.1, AC008608.2, ENSG00000231793, MRPL39, ENSG00000227585, U2SURP-AS1, RALY, ZBTB21, AK6, TOR1B, NDRG2, HNMT, RPL3, LINC00310,
TMX2, ENSG00000258897, AL023693.1, RELL1, ZNF770, DRG1, PRRC1, MTDH, RPRM, RNU7-27P, HSD3BP2, PAFAH2, HDAC10, RN7SKP292, IGLVI-70, CDIN1, NAA10, SEC14L2, MUC12-AS1, SLC25A44, LINC01523, CFAP206, ENSG00000228572, METTL8, LINC02863,
ZNF609, TMEM86A, ENSG00000269145, CLSPN, PALD1, NEDD4, ENSG00000278778, ERCC1, AP001972.2, PRPF40A, IDI1, ADGRL1-AS1, RAB17, LOC105378482, RNU6-678P, RAB29, AC125603.3, CAPRIN1, CREBL2, GBX1, CPD, SEC61B, PI15, RNU6-266P, MAP4K3-DT,
AL121890.3, UEVLD, FAM199X, NTN4, CPT2, DLGAP5, ZBED4, FBXO4, ENSG00000214646, TTC22, TNFRSF10B, SDF2, PGAP4, ENSG00000250244, PGM5P2, ENSG00000206145, ENSG00000258569, KCTD9, NDUFA13, PES1, CPSF2, AL133551.1, ENSG00000203804, ST20, LRRC8C-DT,
ACY1, TRDMT1, SUCLA2, AC135166.1, PMP22, GAA, ENSG00000226355, CYB5D2, TOP1MT, TMEM18, SLC25A45, FBXO45, LINC00654, MTCH2P3, SLC25A5, TBC1D16, ENSG00000224493, PRR3, CDK6-AS1, NFIA, TTC21A, DTYMK, TTLL6, TONSL, HEY1,
STK11IP, AC005920.1, RNU6-1216P, ZNF252P-AS1, AP000911.1, DSCR9, SRD5A1, ENSG00000279539, ENSG00000272894, RND3, NOL9, ZNF606, COPS7B, NEURL4, FIGNL1, ABI3, SRP14, ENSG00000266929, DMWD, YPEL3, TPPP2, ENSG00000188280, ADAP1, PMEL, ELP5,
RN7SKP91, AC008080.2, AC243960.1, SLC2A9, CTSZ, ZNF292, ENSG00000269516, TLN2, UVRAG, MAGOH, ENSG00000255968, ANKRD55-AS1, AC015813.1, HABP2, ABTB1, HSPB7, ZHX2, LCK, MYBL2, SIRT1, RNU6-464P, ENSG00000262879, LRRC4B, LYN, MFGE8,
NT5DC4, KLHDC8A, LRRC23, RPS6KA1, EGLN2, POLR3C, GMIP, CHRNA1, S100A1, PCAT7, EMC1-AS1, KRT18P67, AFTPH, AC078960.1, IGKC, SLC9A3-OT1, CHD9NB, PRAG1, PDCD6IPP2, BTBD19, CNIH1, FBXO6, SNORC, FGA, GLUD1P2,
ZNF56P, PEG10, ENSG00000226472, TMEM161B, SUCLG2, NUP50-DT, PDAP1, ZNF326, RMND1, ENSG00000259692, AC092070.1, UCK1, RIMBP2, CSMD1, CCNL2, ENSG00000259242, ENSG00000255585, GUCA1A, LRRC14B, TADA2A, LOC105379327, KCNS2, NKPD1, CACNA1A, GDF11,
EFNA3, LILRB3, ZNF780B, ENSG00000230607, STK32C, AL139035.1, MYO16, TLE3, OGDH, ACTN1, ZDHHC20, SNAPC5, NUCKS1, GPR107, LGR4, EFEMP2, ANGEL1, PKNOX2, SEC22A, SLC5A10, CNGA3, PYCR1, SHLD2, GGH, ZNF615,
VAC14, GFRA3, MEN1, TECPR1, LRRFIP1, PGAM1, CTSH, ENSG00000283023, HSPA4, OR1F2P, ENSG00000262660, ENSG00000278934, IFNA2, SYP, KTN1-AS1, RAB3GAP2, NFIA-AS1, LRP2BP, AL451085.1, AJAP1, ELP1, MIR4697HG, PRRT3, IL18RAP, POLD3,
SMC1B, DORIP1, ABCB7, PCDHGC3, ENSG00000169084, MIR570, ENSG00000269921, ENSG00000249262, ENSG00000277830, CRACR2A, AC093734.1, CYP20A1, ENSG00000279794, AL136141.1, ARL2BP, USP46-DT, CYBA, CDC37, ENSG00000280161, ANAPC2, AC079305.1, KLHL20, GTF2A2, NOM1, SCFD1,
SURF4, DPH5-DT, USP38, MGST3, CCDC188, ASH1L, LINC01152, PIGT, GATA6, LINC01128, ATP7A, SYN3, RN7SL380P, NCR1, CASTOR2, KPNB1-DT, ENSG00000203441, YARS2, AL450468.2, AC079610.1, ENKD1, EDEM3, SYNJ2, MDC1, TPM3,
ENSG00000275613, RFTN2, PRMT5-DT, EPPIN, ENSG00000280247, DDX19B, STK4, NCKIPSD, C3, DDX11, LINC03016, FAM222A, ENSG00000230647, DNMT3B, LCA5L, AC091212.1, LINC02620, MIR100HG, VKORC1L1, TRIM62, RNU6-2, RPL13P5, AC133550.3, MDM2, RNA5SP324,
ACSL3, STUB1, ENSG00000214826, GPAT4, AC124067.4, AP000757.2, NR6A1, OGFR-AS1, AC005224.1, WDR11, MAP4K4, LRIG1, ENSG00000271109, DHRS12, GALC, NEDD4L, RPL7P25, ZBTB41, LOC124900322, PPP1R14B, ALKBH7, TXNRD1, ENSG00000279161, ATF2, AC011586.1,
AC090948.2, ENSG00000196605, ITIH3, SV2A, SPOCK2, DYRK1B, CENATAC, ENSG00000273217, ZNF432, ENSG00000267140, DNAAF10, ASB8, DCLRE1B, NDUFS3, AC099343.2, LRRC8C, DESI1, ADGRF3, LINC02174, ENSG00000263627, WDR36, EOLA1, P2RY8, FKBPL, KIFC3,
ENSG00000237945, TMEM263-DT, TIMM13, UNC119, BORCS5, CYREN, ASGR2, ENSG00000281741, CTNNA2, AC022613.2, ENSG00000179342, NOMO3, ADCY6, LINC03102, AUP1, KLHDC8B, LINC01144, FCER2, USP30, DDX1, DPP3, SEMA6D, NT5M, NUP62CL, ASF1B,
MARF1, PRKAR2A-AS1, ENSG00000260643, HSPE1, SNHG29, ENSG00000236540, TMCC2, AL354892.1, NBPF19, PARD6B, RMRP, SDS, ENSG00000272459, DLG1-AS1, RGS12, CIRBP, GUK1, ZGPAT, DUSP3, NOC2L, MTHFD2L, ENSG00000256134, ARPC4-TTLL3, CIB1, ZNF526,
UST, IMPA2, ADISSP, ROR2, ZGLP1, DUSP2, BNIP1, WDR11-DT, FHDC1, ENSG00000231113, ENSG00000272277, ENSG00000228218, ENSG00000273341, ODF2-AS1, AL360169.1, AGBL5, KCNMA1, SLC19A2, CENPE, RHOB, ENSG00000227262, AC108472.1, AFG1L, SDHAP1, NR1D1,
AL031587.3, PTPRF, BCL11A, ZSCAN5A-AS1, CDC45, PIGO, MIR5189, GLS, BEST1, PRDM11, LPXN, TEFM, AC137579.1, NECAB2, MAIP1, MYORG, ZNF414, TSLIG3B, ZPR1, ATP2B1, HIF1AN, RNVU1-4, HPN, ANKRD17-DT, UQCRC1,
NMU, PTPRM, SLC16A5, AC106028.2, FXYD2, TRPV3, ENSG00000234509, PPP1R26, RGS2, LOC101928450, PTMS, TMPRSS4, ADRA1B, SPEG, CENPP, ZNF569, PCYOX1L, PYDC1, C1GALT1C1L, SARM1, ENSG00000214145, ENSG00000225205, NUDT19, ENSG00000243995, ZNF763,
AC003988.1, LRRC52-AS1, TBXAS1, STK25, MIR130AHG, CNTN2, PSPH, ENSG00000229988, HSD11B2, H3C5P, COG7, DRD2, TMEM233, SNHG4, ATP23, ENSG00000115239, PPP1R9A, DNAAF1, RPS9, ECEL1, ENSG00000226945, IDUA, CFAP298, IGF1, PDXDC1,
ENSG00000261471, ENSG00000267299, AC103564.1, BCAM, AKR7A2, ENSG00000280354, PTTG1IP, ENSG00000232208, AC034226.1, GNGT1, LOXL1, ABCB10, FAXDC2, AC008280.3, ERN1, ENSG00000263293, SERPINA5, KANK2, LINC01844, GATAD2A, UBE2K, STAT4, ENSG00000230658, ACSM2A, ENPP1,
RNU6-1068P, ETFB, ABALON, LINC03235, ETV2, MIR3142HG, RNU11, AFF4-DT, WIPI1, ZNF487, OBSCN-AS1, LPAR5, MYO5B, PURPL, HCG25, FBXO32, MFNG, MAGEB1, ING5, ENSG00000280327, ENSG00000227398, LSG1, HLA-DOA, HIBADH, STAG3,
RAD18, HMGCR, TMEM191A, GALK2, AC087521.1, SRL, COX6CP5, FBXL3, IGLV6-57, PPP1R3B, ENSG00000225442, HIVEP3, AL161785.3, ENSG00000254120, NDUFV1-DT, RALGPS2, AADACP1, ENSG00000231802, CDK11A, TMC6, LNP1, CTSA, ADIPOR1, CSTBP1, ENSG00000272192,
HPCAL1, SPECC1-DT, AC134043.2, EPS8L3, ENSG00000214900, SMYD5, AC124067.2, ENSG00000223734, ZNF335, FGD5-AS1, ENSG00000237027, IGFBP7, MTFR1L, CCL3-AS1, ADGRA3, HOXB3, JOSD1, HIRA, IL27, MED13, CEP250, GARIN1B, PITPNM1, DBNDD1, TEX264,
LOC124903031, RNVU1-28, ZNF644, MIR106AHG, ENSG00000230521, FSD2, MAGI2-AS3, RNY1P6, ENSG00000271538, NKILA, VOPP1, RAN, AC005229.4, CBX7, PEAR1, CD19, IGHVII-60-1, GBGT1, GDNF, ENSG00000283590, SFT2D3, AP003774.1, ENSG00000279084, ENSG00000196295, IDH1,
SUGT1-DT, ZNF263, TMC4, KCNH1, ENSG00000237753, TFAP4, MTFR2, ZFYVE16, MDS2, TRIM7, CLEC2D, ZNF746, TCAF1, LINC02583, CDHR1, MTHFD1L, VEGFB, AL132711.1, ABCA6, BAZ2A, VPS9D1, TTLL3, SLC50A1, TLCD5, ATP7B,
DUSP15, TMEM131, PTPRJ, CCL2, ENSG00000260565, ACOT7, PACC1, TLDC2, AL008729.2, ATAD3A, IFT140, FAAH, LINC01410, EPHA4, SFTPB, HMBS, WDR13, CORO7, SERPINA1, SAT2, CKMT2, AC093620.1, ENSG00000269590, ZNF385D-AS1, VGF,
ITFG2, FAM47E, DTL, CA14, PCYOX1, TAPT1, SAMD11, HUS1, MYSM1, RUSC1, SPECC1, PARP2, MIR7-3, HAL, ZC3HAV1, GALNT5, LOC100652758, TRIM27, MTRES1, MUSTN1, HSF1, NOP35P1, C8A, MIDN, TAPBPL,
MIR5093, RBM3, ERMARD, LINC01679, PDIK1L, CLCA3P, MFSD1, FANK1, NTPCR, RNF207, CDK2AP2, PARP8, NDUFC2, CDX1, AC012676.3, ENSG00000133961, TEF, PHKG2, RN7SL586P, NCR3, EIF2AK3, CDC42SE1, TMEM39A, SCO2, ENSG00000254883,
MROH1, RNU6-65P, ENSG00000219273, IFT46, LINC02739, NDUFA5P3, RABGAP1L-DT, KPNB1, AC024575.1, BCL3, USF1, SIX4, MBTD1, SH3RF3, SETD9, RNASE13, DBT, ENSG00000280163, UBP1, TOB2, RNF167, TET2, SHQ1, PITPNM3, ZNF589,
AL450270.1, MMP17, FLVCR1, SYNGR3, NMNAT1, LOC100130612, ENSG00000213160, XKR6, MTERF4, NR2F2, GNAQ, SNORD54, GTPBP8, LGALS8, TEAD2, EBAG9, LINC00656, LOC105374308, GNL1, HSD3B1, AC095057.2, SLC38A2, ENSG00000267986, STXBP5-AS1, RNU7-26P,
ENSG00000233780, PRSS16, ZNF214, MPRIP, TPMT, ENSG00000225292, ZMIZ2, DHX8, NLK, ARPC2, ASCC1, RNU6-323P, SMIM47, MIS12, MPI, INSR, PLPP2, MDP1, DHRS13, PRMT5, AMMECR1, NEK8, TSLIG1, TAPBP, EFCAB12,
SLC52A3, THOC2, SRCIN1, FAM13B, SMARCAL1, NPHP1, PITPNC1, AC091564.6, PIP4P1, TMC7, FGFR4, COL24A1, SREBF1, ZNF114, SLC4A8-AS1, NUDT3, C9orf163, HADHB, TRAJ49, RCOR2, EIF4G2, ENSG00000227857, TMEM260, POP7, SARDH,
NOP16, ENSG00000248461, REC8, AC004839.2, AP001469.3, PNPLA7, AL121929.2, AL139099.4, TMEM201, TWSG1-DT, EXOSC4, ZNF44, MAP3K13, EDDM3A, ENSG00000175779, PPP1R14B-AS1, CLDN10-AS1, MNT, RPUSD2, HDLBP, TMEM278, LINC00847, AP1G2, NR2F2-AS1, DOCK8,
MRPS14, CIBAR1, ENSG00000280014, ENSG00000255916, ENSG00000283233, XCL1, ARL16, PPP3CA, ALB, PAGR1, AP001107.3, RNU6-951P, HDAC4, UBIAD1, TDRD3, NUTM2A-AS1, YIPF3, VWCE, ASAH1, TTI2, C1S, CYRIA, ENSG00000273106, H2AC17, DNAH1,
PLAG1, TTC24, ALG9, OAF, MIR4277, ATF1, GALNS, AC005828.5, RAB2B, SNX2, UBE2I, TBC1D14, SASH1, STAG3L5P, AHDC1, ARHGDIA, TLR4, PYCR2, GRAMD1B, ASB5, ENSG00000233528, ARRDC1-AS1, CASKIN2, LAS1L, MIR1208,
HSP90AA1, ENSG00000253688, CLCNKA, ZSCAN26, VMA22, UGT2B11-AS1, LGR6, APOC4, AC008592.2, AF111169.2, GOLGA7B, EFHD2, SKIC3, DHX33, ENSG00000236957, AP000936.1, TLK1, SLC36A4, EPO, ENSG00000264971, AL049597.2, ENSG00000251131, BSCL2, PIMREG, MAN1A2,
ENSG00000258446, SNORD121B, AC012213.4, CFAP410, AC087565.2, KIAA1755, CDK8, GNA15-DT, CENPX, TPRX1, TNNI1, MOCS1, FLNA, GSTA4, ENSG00000204872, ENSG00000232117, ENSG00000248925, ENSG00000253320, GSK3B, GTF3A, PSMD3, CCDC66, WASH6P, SLC25A47, F2,
BIRC7, STPG3-AS1, AP000915.2, TOMM22, PHF20, SUGT1P3, SPSB3, TBC1D2, ROM1, ANKRD13D, VPS37C, PRP4K, ATP6V0CP3, REV3L, MYH10, HJURP, SOD2, DNAJA2-DT, LETM1, GCC2, ENSG00000231079, LINC01708, ERI3, HDAC7, ZNF268,
COMMD1, LINC01258, IFRD2, AQR, TGM1, RNU6-1105P, CHRM1, CYP2S1, GSTA1, MID1, C2orf42, PYM1, ZFAND6, RPRD1B, PHYHIPL, PXMP2, ENSG00000237609, AL355803.1, ENSG00000263620, AC080013.5, CA5AP1, MRC2, RNF6, TAF9, S100A13,
TPD52L1, GLG1, ALDH3B1, COMP, USP7, TRIM47, BCKDK, AC108136.1, ADGRB3, MTCH2P2, PACSIN2, ABCC11, HAVCR2, AC007314.1, ENSG00000230091, MIR3928, SMARCAD1-DT, SLC40A1, ACTR3C, MIR1284, RRAS2, HMBOX1, RAD51C, LENG8, SPHK2,
ACAD11, UBE2Q2P1, ENSG00000260714, TMEM98, AC013403.2, MIR7-3HG, RHBDL1, SELENBP1, WNK1, ZNF706, UCHL3, MELTF, SAILR, SLC7A9, LINC03146, AZU1, MAPK3, LIPE, TRIOBP, AC091133.3, HMGN3, AP003498.1, SLC71A1, CCM2L, ENSG00000279368,
ALG1L10P, CYP17A1, DMTN, TMEM263, KCTD6, SIGLEC10, ENSG00000278874, CCNY, GPNMB, CD46, ATG12, EZR, ENSG00000278954, CYP2E1, TOP2B, ATP6V1E1, UBE2M, HOXC10, ZNF362, DISP1, CD4, ENSG00000253720, LOC101928596, SLC17A9, ENSG00000256950,
RCN3, SETBP1-DT, MKNK2, AL691403.2, MIR1322, ABCA15P, LOC124908064, MAP2K1, NUDT5, ATP6V1A, AC007405.2, SDCBP, STX4, IRF1, ELN, GEMIN4, KDM5A, ENSG00000233797, TCL1A, MRPL18, ENSG00000253823, CLYBL, ENSG00000255054, CDCA7, DCAF8,
PCSK7, MAPKAP1, XPO7, FABP6, ACRBP, ALDH3A2, SLAIN1, OXA1L, MX1, MSANTD2-AS1, HERPUD2-AS1, ENSG00000245526, LEFTY1, DCAF13, MST1, DEDD2, DNAJB11, LNCATV, RNF19B, RNU6-348P, RAB17-DT, CDC16, ENSG00000230710, HNRNPA2B1, DYNC1I2,
TINAGL1, PRCD, ENSG00000139323, TMEM242, ENSG00000197670, RCN2, CNPPD1, TNPO2, MAPDA, ENSG00000236930, AC010205.1, MEGF8, DNM2, GCLC, AOPEP, CLDN6, ZNF236, SQSTM1, NBPF12, CBX8, HMGN5, ENSG00000260281, APOA2, LTBP3, PSMG3,
ENSG00000253047, EEF1DP6, LRRK2, Z83851.2, AC015917.2, SAE1, HORMAD2-AS1, LANCL1, RNVU1-6, GALE, MYCBP2, TBC1D1, BCCIP, TAF6L, MAK16, NT5C, RASSF7, ENSG00000273998, RCC2-AS1, ENSG00000239539, SLC34A3, CACNA1G-AS1, NT5E, METTL5, CSAG1,
POGK, LIME1, CALCOCO1, CLN8-AS1, PSTPIP2, H2AX, ENSG00000229048, TMEM37, INTS6, EEF1B2, LOC105371712, CDC42, LMO7-AS1, MREG, ENSG00000254732, TSKU, FAR2P3, CYP3A5, PVT1, ENSG00000224713, ZNF544, TRIB3, PLEKHM1, CAPN12, RNU6ATAC21P,
MIR4740, UTP18, TIRAP, SPATA33, CCR7, RPS26P59, IQGAP2, ENSG00000249189, CHTF8, SMCR2, ORAI3, DLC1, SNX22, PCED1B, RNF14P3, NDUFV2, LINC01506, GNL3, ETNPPL, PRR7, EREG, RASGEF1A, MARCHF3, RIBC2, AL592164.1,
AL513165.1, GDF10, CFAP57, MOB1B, CCNE1, PPM1B, LYPLA1, LRP12, AOC1, ZNF519, GAB1, KRT19, WNT5B, CD22, ENSG00000235988, NDUFS8, IMPG1, DRC10, CDK6, ENSG00000140650, COQ8B, ATXN2-AS, ICAM3, POMZP3, ZBTB20,
SSH1, PRR30, TMEM120B, BIVM, FBXO36, NBR1, DUSP22, TMEM41A, ARL5C, ZNF276, LINC00426, LOC105377603, FAM170A, SORD2P, GRK5, ENSG00000251182, AL392086.1, TMCO4, PCCB, ENSG00000255121, RIMKLA, AC131934.1, PPP1R12C, ANTXR1, AL162274.1,
TK2, FCSK, PLPP7, PKP3, MAPK11, EDNRB, LPIN3, MIR99AHG, BID, BATF, MTARC1, AMT, HSP90AB1, AL928921.1, ARHGEF12, F7, CHMP1B2P, AGAP3, MRPL38, RNU7-22P, CHID1, POLR2H, NOTUM, C1orf35, CAPN5,
TNFRSF11A, SUN3, AL121906.1, AC012456.2, C2, MTG2, SCAF8, LRRC37A3, ENSG00000255568, ENSG00000158169, ENSG00000224616, ENSG00000281938, ACAT1, LINC01143, PTGES3, CREB5, ZNF865, RNF103, BZW1, ENSG00000244039, NAPEPLD, AC016831.1, LOC124904695, TPM4, CSF1R,
NPPA, RGS9, ZNF775, CARS2, MRPS31P5, EBNA1BP2, REST, WDR45, ORAI1, FHIT, QTMAN, COPS9, KIF3AP1, CCDC92, PALMD, ENSG00000124224, EXOC7, CLNK, FAIM, GP6, LCN6, SOX1-OT, ENSG00000254854, PPM1H, IFI27,
ENSG00000198106, MLYCD, CFAP97P1, HINT2, INTS1, FZD4, DNAH17, ENTPD1-AS1, SPATA31G1, RPL41, ANAPC16, UBE2D3, RN7SL399P, C17orf75, CBLL1, UQCRQ, AP003419.2, PSMA2, TMEM132D-AS1, EXD1, COL1A2, DYRK2, ENOSF1, ATP11A, SRM,
SNRPD3, ENSG00000276116, CIMAP1D, RNU2-24P, ENSG00000229539, AP000317.1, SNORD125, ENSG00000198948, CCDC71, KATNIP, AC010883.1, ZNF767P, EXD3, PRRC2A, AC113398.2, PLAUR, KMO, RNU6-714P, ENSG00000237438, SNHG33, UROC1, ERC2, SYNJ1, AP002358.1, LOC124904478,
VPS13B-DT, UPP1, DGKD, EIF2D, AP001180.2, LINC01623, C2CD2, ESRRB, UHRF1, LINC01433, ENSG00000234036, SLC4A2, SMPD4, CCNP, M6PR, ISOC2, KCNQ4, METTL6, GPSM2, TMEM231, NOD2, IGHA2, CD59, CMTM7, CNBP,
WASHC2A, KIAA2012, MIR3195, SETD2, ENSG00000235790, ENSG00000266969, AGRN, SEMA3B, C1orf122, ACTB, H1-9P, CRYZL1, SERPINC1, SCARB1, ACSS3, GSAP, EPB41L1, ADPRHL1, MED12L, FBXO34, RPP14, ENSG00000256464, RPUSD1, METRNL, GAMT,
ARF4, MRPL54, PLIN2, CYB5R4, FCRL4, ZNF225-AS1, EMP3, ZNF48, ENSG00000237590, COG2, ENSG00000236658, WWTR1, ICAM2, BATF3, ATXN2, PTK2, SH3GL1, GLB1, LONP2, TUBA4A, AKT3, AFF1, SUPT5H, ENSG00000263917, ENSG00000227644,
RTL8A, LOC101928188, ANP32A, ZNHIT1, POLR2J, MFSD6, DNASE1L3, CHMP5, RRN3, CDC123, HSD11B1L, WDFY3-AS2, CLTC, POU6F2-AS1, C19orf73, ENSG00000270562, BPIFB2, KCNQ1OT1, UBAP2, ZNF598, BCAN, RN7SL395P, RIMS2, SSPOP, MIR325HG,
CEP135, PISD, AFP, FBXO25, LCTL, HERC2P9, ENSG00000274922, AC019193.3, RN7SL494P, NSG1, SLC35E2B, CNR1, PEMT, ZFAND5, MIR4727, SGTA, ZDHHC8, SIAH1, ROGDI, KIF9, ARAP2, CRYBA2, RBM15, KCNMA1-AS1, ITGB1-DT,
RN7SL832P, ENSG00000277599, PLXND1, CFAP68, ERMAP, CYP1B1, XPO4, 5S_rRNA, GIT1, AC074099.1, ENSG00000236519, TRAJ58, PEX10, ENSG00000270419, NSMCE2, LOC101929073, ZNF618, DUSP12, ZSCAN5A, MTBP, QPCTL, HTD2, MIB2, AARS1, PEX7
